# exonuclease activity

Organism: Bos taurus
Source: Gene Ontology annotations
Aspect: molecular function
Evidence codes: IBA biological aspect of ancestor; IEA electronic annotation

Catalysis of the hydrolysis of ester linkages within nucleic acids by removing nucleotide residues from the 3' or 5' end.

Genes annotated directly: enables, IEA; IBA (5):
ISG20 ISG20L2 REXO1 REXO4 REXO5

Genes annotated directly: enables, IEA (5):
AEN, PDE12, WRN, XRN1, XRN2

Further genes annotated to more specific terms (62):
A0A3Q1LZ38, APEX1, APEX2, APLF, CNOT1, CNOT2, CNOT6, CNOT6L, CNOT7, CNOT8, CPSF3, DCLRE1B, DCLRE1C, DCP2, DIS3, DIS3L, DIS3L2, DXO, ENPP1, ENPP2, ENPP3, ERI1, ERI2, ERI3, EXD1,
EXD2, EXD3, EXO1, EXO5, EXOG, EXOSC10, FAN1, FEN1, LOC785868, MGME1, MRE11, MYG1, NME1, NME5, NME7, NOCT, PAN2, PAN3, PARN, PLD3, PLD4, PNLDC1, PNPT1, POLD1, POLG,
POLRMT, RAD50, RAD9A, REXO2, SUPV3L1, TATDN1, TATDN3, TOE1, TREX1, TRIR, USB1, ZC3H12A

Identifier: GO:0004527
Parent terms: is a nuclease activity; is a hydrolase activity, acting on ester bonds
Child terms with annotated genes: phosphodiesterase I activity (4); DNA exonuclease activity (20); RNA exonuclease activity (37); 3'-5' exonuclease activity (50); 5'-3' exonuclease activity (16)
